Organism: Xenopus tropicalis
Source: Alliance of Genome Resources disease annotations
Evidence codes: IEA electronic annotation

Associated genes (1):
- kit (KIT proto-oncogene receptor tyrosine kinase): marker via orthology, IEA based on KIT (Hsa)

Further genes annotated to more specific terms (12):
bglap coq6 LOC116412036 lztr1 mxi1 nf1 nf2 nme2 prune1 smarcb1 vegfa vegfb

Disease: neurofibroma
A moderately firm, benign, encapsulated tumor resulting from proliferation of SCHWANN CELLS and FIBROBLASTS that includes portions of nerve fibers. The tumors usually develop along peripheral or cranial nerves and are a central feature of NEUROFIBROMATOSIS 1, where they may occur intracranially or involve spinal roots. Pathologic features include fusiform enlargement of the involved nerve. Microscopic examination reveals a disorganized and loose cellular pattern with elongated nuclei intermixed with fibrous strands. (From Adams et al., Principles of Neurology, 6th ed, p1016)
Identifier: DOID:962
Synonyms: neurofibromas
Parent terms: is a peripheral nerve sheath neoplasm
Child terms with annotated genes: neurofibrosarcoma (3); plexiform neurofibroma (1); neurofibromatosis (11)
